Ceramides
Homo sapiens, Harmonizome dataset CTD Gene-Chemical Interactions

Link: http://ctdbase.org/detail.go?type=chem&acc=D002518
Set type: chemical
Association: gene-chemical associations by manual literature curation
Measurement: association by literature curation

Genes (33):
- ABCB1 (ATP binding cassette subfamily B member 1)
- ARNT (aryl hydrocarbon receptor nuclear translocator)
- ASAH1 (N-acylsphingosine amidohydrolase 1)
- CASP3 (caspase 3)
- CBS (cystathionine beta-synthase)
- CERK (ceramide kinase)
- CYCS (cytochrome c, somatic)
- GPX1 (glutathione peroxidase 1)
- GSK3B (glycogen synthase kinase 3 beta)
- IFNG (interferon gamma)
- IGF1 (insulin like growth factor 1)
- MAP3K5 (mitogen-activated protein kinase kinase kinase 5)
- MAPK1 (mitogen-activated protein kinase 1)
- MAPK3 (mitogen-activated protein kinase 3)
- MAPK8 (mitogen-activated protein kinase 8)
- MAPK9 (mitogen-activated protein kinase 9)
- NFKB1 (nuclear factor kappa B subunit 1)
- NTF3 (neurotrophin 3)
- PLAT (plasminogen activator, tissue type)
- PPARA (peroxisome proliferator activated receptor alpha)
- PPP1CC (protein phosphatase 1 catalytic subunit gamma)
- PPP1R1B (protein phosphatase 1 regulatory inhibitor subunit 1B)
- PRKN (parkin RBR E3 ubiquitin protein ligase)
- PSAP (prosaposin)
- PTGS2 (prostaglandin-endoperoxide synthase 2)
- RB1 (RB transcriptional corepressor 1)
- RELA (RELA proto-oncogene, NF-kB subunit)
- SERPINE1 (serpin family E member 1)
- SMPD1 (sphingomyelin phosphodiesterase 1)
- SMPD2 (sphingomyelin phosphodiesterase 2)
- SPHK1 (sphingosine kinase 1)
- TNF (tumor necrosis factor)
- TP53 (tumor protein p53)
